# Fontaine progeroid syndrome

Organism: Homo sapiens
Source: GenCC gene-disease validity submissions

Genes (2):
- SLC25A24 (solute carrier family 25 member 24): strong (autosomal dominant, Ambry Genetics); supportive (autosomal recessive, Orphanet) PMID:29100093; strong (autosomal dominant, PanelApp Australia) PMID:29100093 PMID:29100094; definitive (autosomal dominant, G2P) PMID:29100093 PMID:29100094; 2 more
- SLC25A4 (solute carrier family 25 member 4): strong (autosomal dominant, G2P) PMID:30329211

Identifier: MONDO:0012853
